Organism: Homo sapiens
Source: IntOGen compendium of mutational cancer drivers

Drivers (8):
- AMER1 (APC membrane recruitment protein 1): loss of function, (6% of 34 samples, TARGET_WGS_WT_US)
- CTNNB1 (catenin beta 1): activating, (4% of 45 samples, PEDCBIOP_WXS_WT_PRY)
- DGCR8 (DGCR8 microprocessor complex subunit): activating, (9% of 45 samples, PEDCBIOP_WXS_WT_PRY)
- DROSHA (drosha ribonuclease III): activating, (9% of 45 samples, PEDCBIOP_WXS_WT_PRY)
- MLLT1 (MLLT1 super elongation complex subunit): activating, (6% of 34 samples, TARGET_WGS_WT_US)
- REST (RE1 silencing transcription factor): loss of function, (4% of 45 samples, PEDCBIOP_WXS_WT_PRY)
- SIX1 (SIX homeobox 1): activating, (11% of 45 samples, PEDCBIOP_WXS_WT_PRY)
- TP53 (tumor protein p53): loss of function, (26% of 34 samples, TARGET_WGS_WT_US) | activating, (9% of 45 samples, PEDCBIOP_WXS_WT_PRY)

Gene list: Driver genes in WT
Parent terms: is a Cancer driver genes, all tumour types
